Organism: Homo sapiens
Source: Enrichr library Rummagene transcription factors
Set type: gene sets mined from supplementary tables of open-access papers
Resource: https://rummagene.com/

Genes (1785):
A2M A4GALT AADACL3 AASS ABCA3 ABCA6 ABCA9 ABCC1 ABCG1 ABHD1 ABL1 ABRA ACADVL ACAN ACAT1 ACKR3 ACMSD ACOT1 ACOT2 ACOT9 ACOXL ACP2 ACSBG1 ACSL1 ACSL3
ACSL5 ACTL6B ACTN2 ADAM18 ADAMTS10 ADAMTS14 ADAMTS18 ADAMTS20 ADAMTSL3 ADARB2 ADCY2 ADCY5 ADCY7 ADCY9 ADCYAP1 ADGRA1 ADGRA2 ADGRD1 ADGRE2 ADGRE5 ADGRG1 ADIG ADNP2 AFMID AGBL3
AGO2 AGO3 AGPAT2 AGRP AGXT AHCY AHRR AHSG AHSP AICDA AIPL1 AK1 AK2 AK9 AKAP4 AKAP7 AKNA ALDH1L2 ALDOA ALKBH7 AMBP AMFR AMIGO1 AMOTL1 AMTN
ANAPC5 ANGPT4 ANGPTL2 ANGPTL4 ANKEF1 ANKLE1 ANKRD34B ANKRD40 ANKRD40CL ANKRD50 ANKRD60 ANLN ANO3 ANXA11 ANXA13 AP2M1 AP2S1 APBA3 APOA4 APOBR APP AQP9 ARFGEF2 ARHGAP29 ARHGAP39
ARHGAP4 ARHGEF11 ARHGEF15 ARHGEF40 ARID2 ARL13A ARL6 ARL6IP4 ARMC9 ARMH3 ARPP21 ARRB1 ARRDC1 ARRDC3 ARRDC4 ASAP2 ASB8 ASCC2 ASPDH ASPH ASPHD1 ASRGL1 ASTN2 ATF7IP ATMIN
ATP2A2 ATP2B3 ATP5MJ ATP6AP2 ATP6V1C1 ATP6V1G3 ATP7B ATRAID ATRNL1 AVPR1A AVPR2 AWAT1 B3GAT1 B3GNT2 B3GNT6 B4GALNT1 B4GALT6 B9D2 BAALC BACE2 BANF2 BARX1 BATF2 BATF3 BBOF1
BBOX1 BBS2 BBX BCAS2 BCL2L10 BCL2L2 BDNF BEND3 BEND5 BFSP1 BFSP2 BICDL1 BID BIK BIN1 BIRC2 BLTP1 BLVRA BMF BMPR1B BRINP1 BRSK1 BSPH1 BSX BTBD16
BTN2A1 BTN2A2 BTN2A3P BTRC C1GALT1C1 C1QA C1QC C1S C5AR1 C5AR2 CA10 CA2 CA3 CAB39L CABP1 CABP2 CACNA1A CACNA1B CACNA1H CACNA2D1 CACNG4 CACNG7 CACTIN CADM1 CADPS
CALB1 CALCOCO1 CALD1 CALN1 CAMKK2 CAMLG CAMSAP2 CAPN2 CASP14 CASP4 CASP5 CATSPER1 CATSPERD CBARP CBFA2T3 CBLN3 CBS CC2D1A CCDC102A CCDC112 CCDC149 CCDC167 CCDC170 CCDC175 CCDC198
CCDC62 CCDC69 CCDC70 CCDC86 CCDC89 CCDC9 CCDC91 CCKAR CCL1 CCL19 CCL22 CCL24 CCL7 CCL8 CCN6 CCR1 CCT4 CCZ1 CCZ1B CD177 CD180 CD200R1 CD200R1L CD226 CD248
CD300E CD300LF CD3E CD8A CDC42EP1 CDH2 CDH26 CDIP1 CDK18 CDK20 CDKL1 CDKL5 CDKN3 CDV3 CEACAM19 CEACAM3 CEACAM4 CEL CELA2A CELA2B CENPS CENPS-CORT CENPV CEP170 CEP170B
CEP290 CEP72 CER1 CES4A CFAP126 CFAP263 CFAP58 CFAP65 CFAP77 CFAP92 CFB CHD4 CHST15 CHST4 CHST8 CIB3 CIB4 CIBAR1 CIDEC CIITA CISD2 CITED1 CKM CKMT2 CLCC1
CLCN4 CLCNKA CLCNKB CLDN12 CLDN16 CLDN18 CLEC12A CLEC3B CLEC4C CLEC4F CLEC7A CLINT1 CLIP1 CLIP3 CLPP CLRN3 CLSTN2 CLSTN3 CLU CMPK1 CMSS1 CNDP1 CNFN CNGA2 CNGB3
CNN1 CNOT1 CNPY1 CNRIP1 CNTFR CNTN1 CNTNAP2 COBL COCH COL1A1 COL27A1 COL2A1 COL6A1 COL6A6 COL9A1 COLEC11 COMMD7 COMP COMT COQ6 CORT COX7A2L COX7B2 CPNE2 CPNE4
CPNE5 CPNE8 CPSF4 CREB5 CRISPLD2 CRNKL1 CRY2 CRYGB CRYGN CSF1 CSMD2 CSRNP1 CSRNP2 CST5 CST6 CTNNA1 CTNNBL1 CTPS1 CUL4A CUL7 CUX2 CWH43 CXCL13 CXCL14 CXCL5
CXCL6 CXCR3 CYP1A2 CYP7A1 CYSTM1 CZIB DACT1 DAO DAPK1 DAZ1 DAZ2 DAZ3 DAZ4 DAZL DBX2 DCAF10 DCAF12 DCAF7 DCAKD DCLK1 DCLK3 DCP1B DCSTAMP DDC DDR2
DDX1 DDX39A DDX46 DDX51 DEFA5 DEFB119 DEFB125 DEFB131A DEFB131B DEK DENND10 DENND10P1 DENND1A DENND2C DESI2 DGKI DGKZ DHDH DHPS DHRS2 DHRS7B DHRS7C DHTKD1 DHX30 DIAPH3
DIRAS1 DIS3L2 DKK3 DLGAP2 DMAP1 DMBX1 DMRTA1 DNAH10 DNAH17 DNAH9 DNAI7 DNAJC13 DNAJC15 DNAJC22 DNAJC5G DNAJC8 DNASE1 DNER DNM1 DOK7 DOLPP1 DPEP1 DPEP3 DPF1 DPH3
DPH3P1 DPPA4 DPYSL3 DRC11 DRD3 DSCAML1 DTD1 DUSP22 DUSP9 DYNC2H1 DYRK1B DZIP1 EBF3 EDC3 EEF1E1 EEFSEC EGFR EHD2 EIF3B EIF3E EIF3F EIF4ENIF1 EIF4G1 ELAVL3 ELF4
ELK1 ELL ELMOD2 EMX1 EN1 ENGASE ENPP7 ENTPD3 ENTREP1 EOMES EP400 EPB41L2 EPB41L3 EPB41L5 EPDR1 EPG5 ERCC2 ERG ERO1B ESCO1 ETV1 EXD2 EXOSC2 EXT1 EXT2
FADS6 FAM107B FAM135B FAM168A FAM184B FAM227A FAM24A FAM24B FAM47A FAM47B FAM47C FAM47DP FANCB FANCM FASN FAT4 FBLN5 FBP1 FBXL13 FBXO15 FBXO25 FBXO28 FBXO30 FBXO5 FBXW12
FCMR FCRLB FER1L6 FES FEZF1 FEZF2 FFAR1 FGA FGD2 FGD3 FGD4 FGF1 FGFBP1 FGFRL1 FGR FHIP2B FKBP15 FLNB FLRT2 FNDC9 FOXB1 FOXC2 FOXJ2 FOXK2 FOXO4
FOXQ1 FOXRED2 FREM2 FSTL4 FUBP3 FUS FXN FXYD6 FXYD6P3 FYN FZD7 FZD9 GAA GABRA3 GADL1 GAL GAL3ST1 GAL3ST4 GALNT12 GALNT16 GALNT18 GALNT2 GALP GARIN4 GATA1
GBX1 GCKR GCSAM GDF15 GDF7 GDNF GDPD2 GDPD5 GEMIN4 GFRA4 GHDC GINS2 GJB1 GJC1 GLA GLYR1 GNAT3 GNB4 GNG5 GNG5B GNPAT GOLT1A GPC2 GPR143 GPR173
GPR174 GPR37L1 GPR68 GRAMD1B GRB10 GRID2 GRID2IP GRIK3 GRIK5 GRIN3B GRM1 GRM4 GRPEL2 GRTP1 GRWD1 GSDME GSTO2 GTF2IRD1 GUCA2A GUCD1 H2AC21 HAO1 HAS1 HAT1 HAUS6
HAUS8 HCRTR2 HDAC1 HDAC6 HDC HEY1 HEYL HHIP HHLA1 HIP1R HIPK4 HIVEP3 HLX HMG20A HMG20B HMGB2 HMGB3 HMGCL HMGCS2 HMGN5 HMOX1 HMX3 HNF1A HNRNPA1 HNRNPA1L2
HNRNPA1L3 HOXB4 HRC HRH2 HRK HSBP1 HSD17B6 HSPA12B HSPB1 HTR2A HTR3B HTR4 HUS1B HVCN1 HYKK ID1 IFI27 IFI27L1 IFI27L2 IFIT3 IFNA1 IFNA10 IFNA13 IFNA14 IFNA16
IFNA17 IFNA2 IFNA21 IFNA4 IFNA5 IFNA6 IFNA7 IFNA8 IFNGR1 IFNL1 IFNL2 IFNL3 IFT54 IGF1 IGF1R IGF2BP2 IGF2R IGFL2 IGFL3 IGFL4 IGFLR1 IGLON5 IL17RD IL17RE IL20
IL20RA IL5RA IL6 IMPA1 IMPG1 INHA INHBC INMT INPP5D INSL6 INSYN1 INTS13 IP6K3 IPO8 IQUB IRF3 IRGQ ISLR ITGA4 ITGA9 ITGAE ITGB5 ITGB7 ITIH5 ITPKA
ITPR3 JAGN1 JAM2 JUP KANSL1 KASH5 KAT5 KAT6B KBTBD11 KBTBD3 KBTBD8 KCNC3 KCNG1 KCNH2 KCNH5 KCNIP4 KCNJ1 KCNJ15 KCNK1 KCNMA1 KCNN3 KCNN4 KCNS3 KCTD1 KCTD7
KDM4C KDM5A KDM6B KDM8 KEL KIF7 KIR2DL1 KIR2DL2 KIR2DL3 KIR2DL4 KIR2DL5A KIR2DL5B KIR2DP1 KIR2DS1 KIR2DS2 KIR2DS3 KIR2DS4 KIR2DS5 KIR3DL1 KIR3DL2 KIR3DL3 KIR3DP1 KIR3DS1 KITLG KLF11
KLF15 KLHDC1 KLHL2 KLHL20 KLHL24 KLHL33 KLHL38 KLK1 KLK14 KLK7 KLRG2 KPNA7 KRT20 KRT4 KRT72 KRT77 KRT79 KRT83 KRTAP19-1 KRTAP8-1 KRTAP9-2 KRTAP9-3 KRTAP9-4 KRTAP9-6 KRTAP9-7
KRTAP9-8 KRTAP9-9 KRTCAP2 L3MBTL4 LACTB2 LAMA1 LAMC1 LANCL3 LAPTM4A LASP1 LAT2 LBR LCE1B LCE1C LCE1E LCTL LDHAL6A LDHAL6B LDLR LGALS12 LGALS7 LGALS7B LGALS9 LGALS9B LGALS9C
LGMN LHFPL2 LHFPL3 LHX5 LHX8 LIME1 LIPM LIPN LMAN2L LMO4 LORICRIN LPAR1 LPO LRAT LRFN1 LRG1 LRP2 LRPPRC LRRC14B LRRC25 LRRC55 LRRC8B LRRC9 LRRCC1 LRRTM3
LSM6 LTBP4 LUZP1 LYG2 LYRM7 LYSMD2 MAFA MAFF MAGEA1 MAGEA10 MAGEA11 MAGEA12 MAGEA2 MAGEA2B MAGEA3 MAGEA4 MAGEA6 MAGEA8 MAGEA9 MAGEA9B MAGEB6 MAGEB6B MAMDC2 MAP2K5 MAP3K10
MAP3K21 MAP3K6 MAP3K7 MAP7D2 MAP7D3 MAPK15 MARVELD1 MATCAP2 MAU2 MAVS MAZ MBNL3 MC3R MCRS1 MCTP2 MDM2 MED28 MED6 MEGF8 MEIOB MEN1 MEOX1 MEPCE METAP1 METRNL
METTL21A METTL24 METTL25 MFAP5 MFGE8 MFSD2B MGST3 MIER2 MINAR1 MINDY4 MKI67 MKRN1 MKRN4P MLKL MLXIPL MMD2 MMP10 MMP17 MMP2 MNT MOB1A MOB3C MOK MON1A MORN4
MPPED1 MPV17L MPZL1 MRAS MRC2 MRGBP MRGPRX2 MRGPRX3 MROH5 MRPS12 MRPS17 MRPS18A MRS2 MS4A10 MS4A12 MS4A2 MS4A7 MSH6 MT1X MT2A MTERF4 MTFMT MTHFD2L MTM1 MTMR9
MTUS1 MTUS2 MUC16 MVB12B MYBPH MYCN MYH10 MYL1 MYL10 MYL4 MYL6B MYL7 MYO1C MYOZ3 MYT1 NAA40 NACAD NAGLU NAT10 NAV2 NAXD NBEA NCAN NCAPG NCOA6
NCOR2 NDNF NDP NDRG3 NECAP2 NECTIN1 NEFM NEIL3 NEK3 NELL1 NEMP1 NENF NEU3 NEU4 NFATC2 NFKB2 NFKBID NFRKB NFX1 NHLH2 NIBAN1 NIBAN3 NIPA1 NIPSNAP3A NIPSNAP3B
NKAIN2 NKAIN4 NKX2-2 NLRC4 NLRC5 NLRP12 NME6 NMRAL1 NMRK1 NMRK2 NONO NOTCH3 NOTUM NOVA2 NPAS4 NPHP4 NPHS1 NPPA NR1H4 NR2C1 NR5A1 NRAP NRCAM NRF1 NRN1
NTM NTNG1 NTPCR NUBP1 NUCKS1 NUDT17 NUMBL NUP93 OASL OBP2A OBP2B OCEL1 OCIAD1 ODF2 OGDH OGDHL OGFOD2 OLFM1 OLFML3 OPCML OPN3 OPRM1 OR10AG1 OR10H1 OR10H2
OR10H5 OR10V1 OR1I1 OR1J1 OR2AG1 OR2AG2 OR2V2 OR2W1 OR2Z1 OR4X2 OR51M1 OR52A5 OR52M1 OR5A1 OR5AC1 OR5H1 OR5H15 OR5H2 OR5H8 OR5M8 OR6K2 OR7A10 OR7A17 OR7C1 OR7C2
OR8I2 OR8K1 OR9Q2 ORAI3 OSBPL11 OSBPL2 OSBPL6 OSCAR OTOG P4HA2 PACC1 PAFAH1B2 PALLD PALM PALS2 PAM16 PANX1 PAPPA2 PAQR5 PAQR7 PARP6 PARVB PATE1 PAWR PAX2
PBDC1 PCDH8 PCDHGC4 PCID2 PCK1 PCSK1N PCSK2 PCSK4 PCSK7 PCYT1A PDCD1LG2 PDCL2 PDE10A PDE1B PDE2A PDGFRL PDHA1 PDK1 PDK2 PDLIM3 PDX1 PDZD4 PDZD7 PEAR1 PEDS1
PEDS1-UBE2V1 PEX10 PEX5L PEX6 PFDN4 PGLYRP4 PGPEP1L PHF10 PHF19 PHF21B PHLDB3 PHOX2B PHYHD1 PIK3C3 PIK3CD PIK3R5 PIM2 PIN4 PIPOX PIRT PITPNA PITPNM3 PITX2 PIWIL1 PIWIL4
PKD2L1 PKM PKN1 PLA2G2E PLA2G4C PLA2G4D PLAC8 PLAT PLAU PLCZ1 PLD5 PLD6 PLEKHA7 PLEKHF1 PLEKHF2 PLEKHG5 PLVAP PLXDC2 PLXNA1 PLXNC1 PLXND1 PMEL PMM1 PMPCB PNOC
PNPLA1 PNPLA3 PODXL2 POLDIP2 POLR1A POLR2D POLR2E PON2 POP7 POR POU2F1 POU6F1 PPARA PPARG PPL PPM1E PPM1K PPP1R17 PPP2R2B PPP2R2C PPP4R4 PPRC1 PRELID3A PRKAA1 PRKG1
PRNP PROCR PROKR2 PROM2 PROP1 PROX2 PROZ PRR12 PRR13 PRR19 PRR29 PRRT3 PRRX2 PRSS12 PRSS54 PRSS56 PSD2 PSD3 PSMD7 PSMF1 PSMG3 PSTPIP2 PTBP1 PTF1A PTGES2
PTGS1 PTK2B PTPN18 PTPN9 PTPRA PTPRJ PTPRZ1 PVR PWP1 PYGM QTGAL R3HDM4 R3HDML RAB11A RAB1A RAB24 RAB27B RAB29 RAB32 RAB37 RAB3A RAB3IP RAB40A RAB40AL RAB40B
RAB9A RAD18 RAD21 RAD21L1 RAD52 RAF1 RAP1GAP RARS1 RARS2 RASGRF1 RASSF9 RAVER1 RBBP6 RBM19 RBM42 RBMS2 RBP7 RBPJ RC3H2 RCAN1 RCHY1 RD3 RD3L RDX REC114
REEP4 REG1A REG1B RELB REN RERGL RET RETN REX1BD REXO5 RFPL1 RFPL2 RFPL3 RFPL4A RFPL4AL1 RFXANK RFXAP RGMA RGS10 RGS12 RGS3 RGS6 RGS9 RHOF RIMS1
RIMS4 RIOK3 RIPPLY3 RLBP1 RMC1 RMND5B RNF128 RNF150 RNF19B RNF223 RNF41 ROBO3 ROBO4 RORA ROS1 RP9 RPA2 RPAIN RPL24 RPL32 RPL3L RPP30 RPRML RPS11 RPS21
RPS6KA3 RPS6KC1 RPS6KL1 RPSA RPSA2 RPTN RRAGB RRP8 RSAD1 RSAD2 RSL1D1 RSPO1 RSRC1 RTKN RTN1 RUFY1 RUNDC3B RXFP2 RXFP3 RYR1 RYR3 S100A7 S100A7A S100A7P3 S100PBP
SAA1 SAA2 SACK1G SALL1 SALL2 SAP18 SARDH SATL1 SBSPON SCAND1 SCARA5 SCGB3A1 SCIN SCN1B SCN3B SCN4B SCNN1G SEC31A SEC61G SELENON SEM1 SEMA4G SEMA5B SEMG1 SEMG2
SERAC1 SERINC3 SERPINA12 SERPINA6 SERPINA9 SERPINB6 SERPINE1 SESN1 SESTD1 SETX SGCB SGCG SGPP2 SH2D4A SH3BP2 SH3KBP1 SHD SHISA6 SHISA7 SIGLEC14 SIGLEC5 SIPA1L3 SIRAL2 SIRPB1 SIRPD
SIRPG SIVA1 SKAP1 SLA2 SLAMF1 SLC12A4 SLC15A1 SLC16A11 SLC22A13 SLC23A2 SLC24A2 SLC24A4 SLC25A16 SLC25A18 SLC25A23 SLC25A51 SLC25A52 SLC27A2 SLC28A1 SLC29A4 SLC2A1 SLC35D4 SLC37A3 SLC38A10 SLC38A4
SLC38A5 SLC39A12 SLC45A3 SLC49A3 SLC4A4 SLC52A1 SLC52A2 SLC60A1 SLC6A16 SLC6A7 SLC6A8 SLC6A9 SLC7A10 SLC7A14 SLC8B1 SLC9A3 SLC9A4 SLC9B2 SLCO2A1 SLCO2B1 SLIT3 SLX4 SMAD1 SMAD6 SMARCA2
SMARCA4 SMARCD3 SMIM15 SMIM29 SMPDL3B SMR3A SMTNL2 SMU1 SMUG1 SNCG SNRPD2 SNU13 SNX12 SNX20 SNX22 SORBS1 SORCS2 SOX14 SOX5 SP6 SPACA3 SPATA3 SPATA7 SPHK1 SPINK1
SPR SPRR2A SPRR2B SPRR2D SPRR2E SPRR2F SPRR2G SPRYD3 SPTBN2 SQOR SRC SRPRB SRRM4 SSBP2 SSH1 SSTR1 SSTR2 SSX2IP ST8SIA2 ST8SIA3 STAB1 STAMBP STARD3NL STC2 STK38L
STX1B STX2 STXBP5 SUB1 SUCLG1 SUCO SULT1C3 SULT1C4 SUN1 SUPT3H SUV39H1 SUZ12 SV2B SWSAP1 SYDE1 SYF2 SYNDIG1L SYNGR1 SYPL2 SYT10 SYT5 TACC2 TAF12 TAF9B TAFA1
TAMM41 TARBP1 TAS2R4 TAS2R41 TAS2R42 TASOR TATDN2 TBC1D10A TBC1D25 TBC1D31 TBC1D32 TBL2 TBX15 TCEA1 TCEAL7 TCERG1L TCF25 TDRKH TDRP TECPR1 TEDC2 TENM3 TERT TEX11 TEX22
TFAP4 TFCP2L1 TFDP1 TFDP3 TFPI TFRC TGFB1 TGM6 TGOLN2 THAP1 THBD THEM6 THEMIS2 THPO TLDC2 TLE5 TLK1 TLK2 TLR1 TLX3 TMC5 TMCC1 TMCO5A TMEM100 TMEM132B
TMEM132D TMEM145 TMEM161A TMEM169 TMEM177 TMEM182 TMEM184A TMEM200A TMEM220 TMEM255B TMEM270 TMEM41A TMEM69 TMOD2 TMOD3 TMSB4X TMTC1 TNFRSF10A TNFRSF10B TNFRSF10C TNFRSF10D TNFRSF14 TNFSF18 TNIP3 TNMD
TNNT3 TNS4 TOB1 TOM1L1 TOR1B TOX3 TP53 TP53I11 TP53INP2 TPD52L1 TPD52L3 TPGS1 TPM2 TPST2 TRA2A TRAF1 TRAF5 TRAPPC8 TRAPPC9 TRIM21 TRIM28 TRIM33 TRIM47 TRIM58 TRIM71
TRIQK TROAP TRPC1 TRPC4AP TRPC5 TRPV2 TRPV4 TSC22D1 TSHZ2 TSKS TSPAN10 TSPAN9 TSPEAR TSPO TSPYL1 TSPYL2 TSPYL6 TSR2 TSSC4 TTC19 TTYH3 TUB TUBA3C TUBA3D TWF1
TXLNG TXNDC11 TXNDC5 TXNDC8 TXNRD1 TYK2 UBE2I UBE2N UBE2NL UBE2U UBE2V2 UBE2Z UBTD2 UMPS UNC119B UNC13A UNC13D UPF3A UQCRC2 USF2 USH1G USHBP1 USP14 USP18 USP19
USP28 USP41P USP43 UST UTF1 UTRN UTS2R UXS1 VAMP2 VANGL1 VAX1 VEZF1 VGLL3 VIPR2 VN1R2 VN1R3 VPS35L VPS37D VPS51 VPS54 VTCN1 WAC WAS WDFY1 WDHD1
WDR17 WDR43 WDR7 WDR91 WFDC1 WFDC10A WFDC10B WFDC12 WFIKKN1 WIPF1 WIZ WNT10A WNT5B WNT9A WSCD1 WWOX XPNPEP2 XPO7 XPOT XRN2 XYLT1 YLPM1 YPEL4 YWHAZ ZBTB14
ZBTB16 ZBTB35 ZBTB8A ZC3H12B ZC3H12D ZC3H4 ZC3H7A ZCCHC12 ZCCHC18 ZDHHC1 ZDHHC11 ZDHHC11B ZDHHC18 ZEB1 ZFAND4 ZFAT ZFHX3 ZFP1 ZFP30 ZKSCAN1 ZNF117 ZNF148 ZNF180 ZNF185 ZNF280D
ZNF3 ZNF317 ZNF322 ZNF334 ZNF365 ZNF385A ZNF420 ZNF483 ZNF490 ZNF518B ZNF521 ZNF536 ZNF557 ZNF558 ZNF579 ZNF595 ZNF605 ZNF609 ZNF618 ZNF629 ZNF667 ZNF668 ZNF708 ZNF716 ZNF718
ZNF726 ZNF728 ZNF732 ZNF750 ZNF90 ZSCAN18 ZSCAN25 ZWILCH ZXDA ZXDB

Gene set: PMC4269325-NIHMS634665-supplement-supp table4.xls-H3K27me3 TRIM37 KD-Unnamed 2 AR
Study: PMC4269325
